# regulation of cardiolipin metabolic process

Organism: Rattus norvegicus
Source: Gene Ontology annotations
Aspect: biological process
Evidence codes: ISO sequence orthology; ISS sequence or structural similarity

Any process that modulates the frequency, rate or extent of cardiolipin metabolic process.

Genes annotated directly (3):
- Dnajc19 (DnaJ heat shock protein family (Hsp40) member C19): involved in, ISO
- Grpel2 (GrpE-like 2, mitochondrial): involved in, ISO
- Phb2 (prohibitin 2): involved in, ISS; ISO

Further genes annotated to more specific terms (2):
Spata18, Tafazzin

Identifier: GO:1900208
Synonyms: regulation of cardiolipin metabolism
Parent terms: is a regulation of phospholipid metabolic process
Regulates: regulates cardiolipin metabolic process
Child terms with annotated genes: positive regulation of cardiolipin metabolic process (2)
